GO term: AUG codon-amino acid adaptor activity
Species: Candida parapsilosis CDC317
Database: Gene Ontology annotations
Description: A triplet codon-amino acid adaptor activity that recognizes an AUG codon.
Identifier: GO:0033436
Synonyms: ATG codon-amino acid adaptor activity
Parent terms: is a triplet codon-amino acid adaptor activity
Aspect: molecular function
Evidence codes: ISM sequence model

Genes annotated directly (6):
- tM(CAU)6mt: enables, ISM PMID:9023104
- tM(CAU)5mt: enables, ISM PMID:9023104
- tM(CAU)2: enables, ISM PMID:9023104
- tM(CAU)1: enables, ISM PMID:9023104
- tM(CAU)3: enables, ISM PMID:9023104
- tM(CAU)4: enables, ISM PMID:9023104
